Organism: Homo sapiens
Source: miEAA, miRWalk GO mature

microRNAs (48):
- hsa-miR-1226-3p
- hsa-miR-320a-3p
- hsa-miR-221-3p
- hsa-miR-100-5p
- hsa-miR-129-5p
- hsa-miR-125b-5p
- hsa-miR-20a-5p
- hsa-miR-29a-3p
- hsa-miR-195-5p
- hsa-miR-1303
- hsa-let-7a-5p
- hsa-miR-29c-3p
- hsa-miR-30e-3p
- hsa-miR-22-3p
- hsa-let-7b-5p
- hsa-miR-26b-5p
- hsa-miR-185-5p
- hsa-miR-30a-3p
- hsa-miR-34a-5p
- hsa-miR-23b-3p
- hsa-miR-335-5p
- hsa-miR-137-3p
- hsa-miR-16-5p
- hsa-miR-449b-5p
- hsa-miR-103a-3p
- hsa-miR-615-3p
- hsa-miR-1301-3p
- hsa-miR-24-3p
- hsa-miR-346
- hsa-miR-1296-5p
- hsa-miR-424-5p
- hsa-miR-107
- hsa-miR-101-3p
- hsa-miR-449a
- hsa-miR-193b-3p
- hsa-miR-34b-5p
- hsa-miR-218-5p
- hsa-miR-191-5p
- hsa-let-7b
- hsa-miR-26a-5p
- hsa-miR-155-5p
- hsa-miR-21-5p
- hsa-miR-203a-3p
- hsa-let-7c-5p
- hsa-miR-34b-3p
- hsa-miR-19b-3p
- hsa-miR-124-3p
- hsa-miR-29b-3p

microRNA set: GO0045638 negative regulation of myeloid cell differentiation
